Organism: Homo sapiens
Source: DSigDB
Evidence: PubChem bioassay activity

Targets (10):
- ABCB1 (ATP binding cassette subfamily B member 1)
- AKR1C4 (aldo-keto reductase family 1 member C4)
- AR (androgen receptor): Potency 5.4483 uM; Potency 27.306 uM
- ESR1 (estrogen receptor 1): Potency 0.0031 uM; Ratio Potency (uM) 0.00528854 uM
- GFER (growth factor, augmenter of liver regeneration)
- GNA15 (G protein subunit alpha 15)
- NR3C1 (nuclear receptor subfamily 3 group C member 1): Potency 10.9635 uM
- P4HB (prolyl 4-hydroxylase subunit beta)
- RACGAP1 (Rac GTPase activating protein 1): IC50 94.56 uM
- TAAR1 (trace amine associated receptor 1)

Compound: equilin
